# hypertensive retinopathy

Organism: Mus musculus
Source: Alliance of Genome Resources disease annotations
Evidence codes: IEA electronic annotation

Degenerative changes to the RETINA due to HYPERTENSION.

Associated genes (1):
- Crp (C-reactive protein, pentraxin-related): marker via orthology, IEA based on CRP (Hsa)

Identifier: DOID:11561
Synonyms: Hypertensive Retinopathies
Parent terms: is a hypertension; is a retinal disease
